Organism: Sus scrofa
Source: Gene Ontology annotations
Aspect: cellular component
Evidence codes: IBA biological aspect of ancestor; IEA electronic annotation

Genes annotated directly (4):
- ERBB2: part of, IEA
- PLXNA1 (plexin A1): part of, IBA; IEA
- PLXNB1 (plexin B1): part of, IBA; IEA
- SEMA4D: part of, IEA

Genes annotated directly: part of, IBA (7):
- PLXNC1 (plexin C1)
- PLXNA4 (plexin A4)
- PLXNA2 (plexin A2)
- PLXNA3 (plexin A3)
- PLXND1 (plexin D1)
- PLXNB2 (plexin B2)
- PLXNB3 (plexin B3)

GO term: semaphorin receptor complex
A stable binary complex of a semaphorin and a plexin, together forming a functional semaphorin receptor.
Identifier: GO:0002116
Synonyms: plexin-neurophilin complex
Parent terms: is a signaling receptor complex
